GO0005131 growth hormone receptor binding
Mus musculus, miEAA, miRWalk GO mature

microRNAs (3):
- mmu-miR-122-5p
- mmu-miR-124-3p
- mmu-miR-375-3p
